presumptive tibia
Drosophila melanogaster, Alliance of Genome Resources curated wild-type expression

Region of the ventral thoracic disc that will develop into the tibia.

Identifier: FBbt:00046020
Parent terms: is a anlage; part of leg disc

Genes expressed here (12):
- Dll (Distal-less): (third instar larval stage, immunohistochemistry) PMID:19756755
- bib (big brain): (third instar larval stage, in situ reporter) PMID:19324031; (prepupal stage P2, in situ reporter) PMID:19324031; 3 more
- dac (dachshund): (third instar larval stage, immunohistochemistry) PMID:19324031; (prepupal stage P4, immunohistochemistry) PMID:19324031; 3 more
- nub (nubbin): (prepupal stage P1, immunohistochemistry) PMID:19324031; (third instar larval stage, immunohistochemistry) PMID:19324031; 3 more
- lbe (ladybird early): (prepupal stage P1, immunohistochemistry) PMID:17205126; (third instar larval stage, immunohistochemistry) PMID:17205126
- Ser (Serrate): (late third instar larval stage, immunohistochemistry) PMID:11714676; (late third instar larval stage, in situ reporter) PMID:11714676
- disco (disconnected): (third instar larval stage, in situ reporter) PMID:19756755
- bowl (brother of odd with entrails limited): (prepupal stage P4, immunohistochemistry) PMID:19324031; (prepupal stage P1, immunohistochemistry) PMID:19324031; 3 more
- caps (capricious): (third instar larval stage, in situ reporter) PMID:17655839
- sona (sol narae): (third instar larval stage, RNA in situ) PMID:27535473; (third instar larval stage, in situ reporter) PMID:27535473
- Delta (delta): (prepupal stage P4, immunohistochemistry) PMID:19324031; (prepupal stage P1, immunohistochemistry) PMID:19324031; 3 more
- TfAP-2 (Transcription factor AP-2): (prepupal stage P3, immunohistochemistry) PMID:19324031; (third instar larval stage, immunohistochemistry) PMID:19324031; 3 more
